# ZNF429 (zinc finger protein 429)

Organism: Homo sapiens
Source: ChEA3 tissue library, muscle
Content: genes co-expressed with the factor in samples of this tissue

Co-expressed genes (300):
ZNF506, HTRA4, PPP5D1P, UGT1A1, LINC02898, KIR3DX1, LY9, MCF2L2, ZNF493, NWD1, LRRC74B, ZNF713, ZNF347, NPFFR1, SCART1, CCDC30, HYKK, C2orf81, SLFN12L, WHAMMP3, ZBTB8B, NANOG, C12orf76, RP11-307A17.2, CYB5R5,
SPATA6L, CFAP221, MTO1, SSTR2, LRRC57, HINFP, ZNF670-ZNF695, CTCFL, HELB, ZNF445, TMEM192, RP11-111M22.2, RP5-1000K24.2, CATSPER2, FAM221A, RP11-47I22.4, SLC35E3, C4BPB, SLC27A5, OLA1P3, RP11-124L9.2, MEIOC, SHC4, GALR1, SLC14A2,
ADGRF1, ERVW-1, EPPIN, ZNF665, ZKSCAN3, RP11-455G16.1, GSTO2, ATP9B, ZNF793, RDH16, TSPAN10, CCDC125, ZNF382, MRPS17P1, AKR1B15, EYS, CTD-2554C21.2, FAM47E, RPS6KA5, ZNF519, LCLAT1, RPAP2, CYP4F8, ZNF891, NOPCHAP1,
ZNF527, C2orf92, ZNF549, INO80C, KIF6, KLRD1, SHPRH, ZNF471, HSD17B2, TPH2, SPN, FAM227A, SPP2, MTRFR, NIBAN3, RP5-1063M23.3, EFCAB3, ZNF383, RP11-10O17.1, CA5A, COL28A1, ZDHHC15, AC008072.1, CDKL5, SLC6A20,
ZNF675, FRK, FAM228B, ZNF26, ITK, RP11-169L17.3, CRYBB2P1, SACK1F, HTN3, TMEM236, ZNF674, FGF13, RP11-153I24.5, CFAP97D1, RP11-74M13.4, MACROD2, TCAF2, TOGARAM2, GPALPP1, GLIPR1L2, PDE6A, ZNF225, KIAA1328, RP1-76C18.1, AL023806.1,
KYNU, HCAR1, CYP3A5, RASEF, KIAA2012, C12orf60, ADH4, DISP2, STK33, TEX9, UNC80, STRC, PLPP2, PCDHA4, ARHGAP15, ZSCAN30, CEP43, ZNF200, PATE4, HLA-DQA1, PXMP4, RP11-402K9.1, TSLIG3C, POU5F2, KLF8,
CYB5R4, FSIP2, ALG11, PLEKHD1, GYG2P1, INTU, KLRK1, WDPCP, SEC14L6, ZNF101, LRRTM4, SLC22A25, CLEC2D, CFAP69, ACBD7, ZNF562, CLN5, SLC28A2, IGFL4, OR7D2, SIGLEC8, RILPL2, C4orf36, CCDC122, GLB1L3,
FAM241A, SFXN2, RP11-526A4.1, RP11-749H20.3, AP002962.1, KCNV1, KPNA5, ZNF430, FBXO15, ANKLE1, TMEM212, AC073333.1, RP11-484L7.2, ZNF480, PARP15, PDE12, RP11-536C10.3, CASP10, LCN15, RP11-153M7.3, DPY19L2P2, TRIM73, RP11-586D19.1, ATXN3, TCF23,
ZNF431, BORCS8, ADAMTSL3, SPEF2, WHAMMP2, ORC4, CHST12, IKZF3, ZNF780A, NOX5, IYD, RP11-386I23.1, B4GALNT2, ZNF37A, OPHN1, SLC9A4, RBM28, ASB3, C15orf40, ACSM2A, ANXA13, ZC3H12D, SFT2D2, CAPS, CRX,
KCNMB1, SULT1B1, PDZD9, FRRS1L, CCDC144A, ADAM32, PAAF1, ZNF788P, NLRP12, SIGLEC10, XRCC2, ZNF483, ZC3H11D, FMO5, MIPOL1, ZNF440, HTN1, CATSPERG, ASTN2, DDX25, DLEU1, RP11-286N22.8, ODF2L, CD226, TTC34,
ANKRD36BP2, SZT2, DELEC1, FCRL5, POTEC, METTL21A, PGBD2, APOL4, NXNL2, SULT1C5P, ZNF774, AC073065.3, TIGD1, SH2D3A, SPIB, SLC37A2, MGAT4C, HLA-L, ALPK1, ZNF100, RP11-226E21.4, TESPA1, XKR9, TPK1, TCEANC2,
ABHD12B, CAPS2, SCG3, GTF2IP7, SRD5A1, STARD8, WTIP, OR7E94P, RP11-9J18.1, NEK5, GNRHR2, EFCAB6, RP11-308D16.2, FTO, NPAP1, RP11-646I6.3, ZNF585A, ZNF70, MAGI2, KLHL6, PEX26, TTC7B, GOLGA2P5, TMC2, POC1B
